PD228875
Homo sapiens, Probes & Drugs

Targets (6):
- KDM4E (lysine demethylase 4E): biochemical pActivity 4.45
- FFP: biochemical pActivity 4.3
- ALDH1A1 (aldehyde dehydrogenase 1 family member A1): biochemical pActivity 4.65
- HPGD (15-hydroxyprostaglandin dehydrogenase): biochemical pActivity 4.45
- L3MBTL1 (L3MBTL histone methyl-lysine binding protein 1): biochemical pActivity 4.55
- AMPC: biochemical pActivity 5.15
